Organism: Mus musculus
Source: Alliance of Genome Resources curated wild-type expression
Aspect: anatomical structure

Genes expressed here (10):
- Alk (anaplastic lymphoma kinase): (TS22, immunohistochemistry) PMID:16458083
- Meox1 (mesenchyme homeobox 1): (TS22, RNA in situ) PMID:1363541
- Myh3 (myosin, heavy polypeptide 3, skeletal muscle, embryonic): (TS26, RNA in situ) PMID:25172430
- Myh7 (myosin, heavy polypeptide 7, cardiac muscle, beta): (TS26, RNA in situ) PMID:25172430
- Myl1 (myosin, light polypeptide 1): (TS26, RNA in situ) PMID:25172430
- Myl3 (myosin, light polypeptide 3): (TS26, RNA in situ) PMID:25172430
- Rtl1 (retrotransposon Gaglike 1): (TS22, RNA in situ) PMID:15716091
- Tnnt1 (troponin T1, skeletal, slow): (TS21, RNA in situ) PMID:11331973
- Tnnt2 (troponin T2, cardiac): (TS21, RNA in situ) PMID:11331973
- Tnnt3 (troponin T3, skeletal, fast): (TS21, RNA in situ) PMID:11331973

Structure: crus of diaphragm
Identifier: EMAPA:17703
Parent terms: part of diaphragm
